# cell activation

Organism: Rattus norvegicus
Source: Gene Ontology annotations
Aspect: biological process
Further genes annotated only to more specific terms: 756
Evidence codes: IBA biological aspect of ancestor; IEA electronic annotation; ISO sequence orthology; ISS sequence or structural similarity

A multicellular organismal process by which exposure to an activating factor such as a cellular or soluble ligand results in a change in the morphology or behavior of a cell.

Genes annotated directly (7):
- Ccl3 (C-C motif chemokine ligand 3): involved in, ISS; ISO
- Clec7a (C-type lectin domain containing 7A): involved in, ISO
- Syk (spleen associated tyrosine kinase): involved in, ISO
- Ephb1 (Eph receptor B1): involved in, IEA
- Plcg2 (phospholipase C, gamma 2): involved in, ISO
- Ephb2 (Eph receptor B2): involved in, IEA
- Cd24 (CD24 molecule): involved in, ISS; IBA; ISO; ISS PMID:8223854

Genes annotated directly: acts upstream of or within, ISO (7):
- Ugt1a1 (UDP glucuronosyltransferase family 1 member A1)
- Fabp1 (fatty acid binding protein 1)
- Igf1 (insulin-like growth factor 1)
- Cdr2 (cerebellar degeneration-related protein 2)
- Plin5 (perilipin 5)
- Tgfb1 (transforming growth factor, beta 1)
- Gata3 (GATA binding protein 3)

Identifier: GO:0001775
Parent terms: is a cellular process; is a multicellular organismal process
Child terms with annotated genes: cell activation involved in immune response (197); egg activation (14); skeletal muscle satellite cell activation (6); platelet activation (63); keratinocyte activation (3); endothelial cell activation (11); leukocyte activation (658); glial cell activation (49); fibroblast activation (16)
